regulation of endothelial cell proliferation (GO:0001936)
Danio rerio, FishEnrichr library GO Biological Process 2018

Set type: genes annotated to a Gene Ontology biological process

Genes (12):
- cav1 (caveolin 1)
- nrarpa (NOTCH regulated ankyrin repeat protein a)
- nrarpb (NOTCH regulated ankyrin repeat protein b)
- pgfb (placental growth factor b)
- vegfaa (vascular endothelial growth factor Aa)
- vegfab (vascular endothelial growth factor Ab)
- vegfba (vascular endothelial growth factor Ba)
- vegfbb (vascular endothelial growth factor Bb)
- vegfc (vascular endothelial growth factor c)
- vegfd (vascular endothelial growth factor D)
- vip (vasoactive intestinal peptide)
- vipb (vasoactive intestinal peptide b)
